GO term: negative regulation of protein phosphorylation
Species: Mus musculus
Database: Gene Ontology annotations
Description: Any process that stops, prevents or reduces the rate of addition of phosphate groups to amino acids within a protein.
Identifier: GO:0001933
Synonyms: down regulation of protein amino acid phosphorylation; down-regulation of protein amino acid phosphorylation; downregulation of protein amino acid phosphorylation; negative regulation of protein amino acid phosphorylation
Parent terms: is a regulation of protein phosphorylation; is a negative regulation of protein modification process; is a negative regulation of phosphorylation
Regulates: negatively regulates protein phosphorylation
Child terms with annotated genes: negative regulation of protein kinase activity (127); negative regulation of peptidyl-threonine phosphorylation (10); negative regulation of protein autophosphorylation (5); negative regulation of peptidyl-serine phosphorylation (15); negative regulation of peptidyl-tyrosine phosphorylation (33); negative regulation of endoplasmic reticulum stress-induced eIF2 alpha phosphorylation (2)
Aspect: biological process
Evidence codes: IDA direct assay; IGI genetic interaction; IMP mutant phenotype; ISO sequence orthology; ISS sequence or structural similarity

Genes annotated directly (39):
- 2610042L04Rik (RIKEN cDNA 2610042L04 gene): acts upstream of or within, IDA PMID:23986251
- Angpt1 (angiopoietin 1): acts upstream of or within, IDA PMID:20060382
- Atg14 (autophagy related 14): involved in, IDA PMID:23332761
- Bag1 (BCL2-associated athanogene 1): acts upstream of or within, IMP (negatively regulates protein phosphorylation) PMID:16116448
- Cadm4 (cell adhesion molecule 4): involved in, IMP (has input UniProtKB:P35968) PMID:25893857; ISO
- Cd109 (CD109 antigen): acts upstream of or within, IMP (negatively regulates protein phosphorylation) PMID:22490868
- Chp1 (calcineurin-like EF hand protein 1): involved in, ISS
- Cib1 (calcium and integrin binding 1): involved in, IMP PMID:22128142
- Ctdsp1 (CTD small phosphatase 1): acts upstream of or within, IDA (has input Rb1) PMID:22210897
- Ctdsp2 (CTD small phosphatase 2): acts upstream of or within, IDA (has input Rb1) PMID:22210897
- Ctdspl (CTD small phosphatase like): acts upstream of or within, IDA (has input Rb1) PMID:22210897
- Dusp6 (dual specificity phosphatase 6): acts upstream of or within, IMP PMID:18753132
- Dvl1 (dishevelled segment polarity protein 1): acts upstream of or within, IGI with UniProtKB:P49841 PMID:9271238
- Gbp4 (guanylate binding protein 4): acts upstream of or within, IDA PMID:22095711
- Ibtk (inhibitor of Bruton agammaglobulinemia tyrosine kinase): acts upstream of or within, ISO
- Igfbp3 (insulin-like growth factor binding protein 3): acts upstream of or within, ISO PMID:17591901
- Impact (impact, RWD domain protein): acts upstream of or within, IDA PMID:15937339
- Kirrel1 (kirre like nephrin family adhesion molecule 1): acts upstream of or within, IGI with Kirrel2 PMID:21306299
- Kirrel2 (kirre like nephrin family adhesion molecule 2): acts upstream of or within, IGI with Kirrel1 PMID:21306299
- Lyn (Lyn proto-oncogene, Src family tyrosine kinase): involved in, IMP PMID:14525964
- Mir26a-1 (microRNA 26a-1): acts upstream of or within, IDA (has input Rb1) PMID:22210897
- Mir26a-2 (microRNA 26a-2): acts upstream of or within, IDA (has input Rb1) PMID:22210897
- Mir26b (microRNA 26b): acts upstream of or within, IDA (has input Rb1) PMID:22210897
- Niban1 (niban apoptosis regulator 1): involved in, IMP PMID:17588536
- Paqr3 (progestin and adipoQ receptor family member III): acts upstream of or within, IMP (negatively regulates protein phosphorylation) PMID:17724343; ISO PMID:17724343
- Pard6a (par-6 family cell polarity regulator alpha): acts upstream of or within, IGI with Prkca PMID:24305805
- Pax6 (paired box 6): acts upstream of or within, IMP (negatively regulates protein phosphorylation) PMID:16497297
- Pbk (PDZ binding kinase): acts upstream of or within, IMP (negatively regulates protein phosphorylation) PMID:21715333
- Pkn1 (protein kinase N1): acts upstream of or within, IMP PMID:23223530
- Prkca (protein kinase C, alpha): acts upstream of or within, IMP (negatively regulates protein phosphorylation) PMID:14966518; IGI with Pard6a (negatively regulates protein phosphorylation) PMID:24305805
- Prkdc (protein kinase, DNA activated, catalytic polypeptide): involved in, IMP PMID:24158435
- Psen1 (presenilin 1): acts upstream of or within, IGI with Psen2 PMID:15148382
- Psen2 (presenilin 2): acts upstream of or within, IGI with Psen1 PMID:15148382
- Rabgef1 (RAB guanine nucleotide exchange factor (GEF) 1): acts upstream of or within, IMP (negatively regulates protein phosphorylation) PMID:16533754
- Rps23rg1 (ribosomal protein S23, retrogene 1): acts upstream of or within, IDA PMID:19914182
- Slfn1 (schlafen 1): acts upstream of or within, IDA PMID:15946944
- Zbed3 (zinc finger, BED type containing 3): acts upstream of or within, IGI with Gsk3b PMID:19141611
- Zc3h12a (zinc finger CCCH type containing 12A): involved in, IDA PMID:21971051
- Zfp418 (zinc finger protein 418): acts upstream of or within, IMP (has input Jun) PMID:29065170

Genes annotated directly: involved in, ISO (33):
Ager Arrb1 Bdkrb1 C9orf72 Cadm1 Ccnb1 Coro1c Drd2 Dyrk1a Fbln1 Fkbp8 Hspa4 Ift54 Il2 Insr Mas1 Men1 Mtor Nnt Ogt Pebp1 Ppargc1a Ppp1r15b Ppp4c Ppp5c
Ptgis Ptpn1 Ptpn13 Rgn Slit2 Spag9 Tardbp Tsc2

Genes annotated directly: involved in, ISS; ISO (6):
Cactin, Cdk5rap3, Insm1, Klhl31, Ppia, Prr5l

Further genes annotated to more specific terms (145):
Acp4, Adar, Adarb1, Adipoq, Adora2a, Agt, Aida, Akt1s1, Apc, Bak1, Bax, Bdkrb2, Casp3, Cav1, Cav3, Cd300a, Cdk5rap1, Cdk5rap2, Cdkn1a, Cdkn1b, Cdkn2a, Cdkn2c, Ceacam1, Cep43, Cep85,
Chmp6, Cnksr3, Daxx, Dbndd2, Deptor, Dmtn, Dnaja1, Dnajc3, Drd1, Drd5, Dtnbp1, Dusp10, Dusp7, Epm2a, Errfi1, Fabp4, Fbxo7, Fem1a, Gadd45a, Gadd45b, Gadd45g, Garem1, Gfra2, Ggnbp2, Gprc5a,
Grk2, Gsk3b, Gskip, Gstp1, Gstp2, Hgf, Hipk3, Hmgcr, Hnf1a, Hnf4a, Igf1, Il18, Il6, Ilk, Inca1, Inpp5j, Inpp5k, Inppl1, Itgb1bp1, Jun, Kat2b, Lats1, Lats2, Lrrk1, Mapk7,
Mapk8ip1, Met, Mfsd8, Mllt1, Nf1, Nf2, Nolc1, Npm1, Nppa, Nup62, Obox4, Pard3, Parp14, Pcp4, Pdcd4, Pecam1, Pibf1, Pkia, Pkib, Pkig, Plec, Ppm1e, Ppp1r15a, Prkar1a, Prkrip1,
Pten, Ptk6, Ptpn2, Ptpn22, Ptpn5, Ptpn6, Ptprc, Ptprj, Pycard, Rassf2, Rb1, Rgs14, Rtraf, Samsn1, Sfrp1, Sfrp2, Sfrp5, Sh2d1b1, Sh3bp5, Shb, Sirt2, Smyd3, Socs1, Socs4, Socs5,
Spink1, Spry1, Spry2, Spry4, Srcin1, Stk38, Taf7, Tfap4, Thy1, Tmed2, Trib3, Trp73, Tsg101, Ttc36, Ubash3b, Vps25, Wee2, Wnk4, Zfyve28, Zgpat
